Organism: Homo sapiens
Source: Human Reference Atlas ASCT+B tables
Organ: allen brain
References: Siletti, Kimberly et al. 2022. "Transcriptomic diversity of cell types across the adult human brain." bioRxiv. https://doi.org/10.1101/2022.10.12.511898; https://doi.org/10.1101/2022.10.12.511898

Gene markers (2):
- FSHR (follicle stimulating hormone receptor)
- LINC01151 (long independently transcribed non-coding RNA 1151)

Cell type: Thex_455, allen brain
Located in: thalamus
